HOXD11 (homeobox D11)
Homo sapiens, ChEA3 tissue library, colon

Content: genes co-expressed with the factor in samples of this tissue

Co-expressed genes (300):
HOXD13, HOXD10, HOXB13, EVX2, PYY, IGHV1-18, ST6GALNAC6, UCN3, SLPI, SPINK5, GSTA4, RAB39A, GCG, BCAP29, FAM3D, FEV, H2BC18, DSCAML1, WIF1, ANKFY1, SGCA, GAL3ST2, MCEE, NRF1, ROBO1,
PRAC1, OLFML3, MAGEH1, IGHV1-69-2, PDLIM3, STX18, SIDT1, OGN, ZFR, AC011513.3, LRRC24, DCAKD, NUPR1, COPE, H2AC19, PCDH19, GOLPH3, DND1P1, PTN, RP11-20I23.3, TSHZ1, CPLX2, RP11-561C5.4, BBS1, RP11-97N10.1,
SLC29A3, RP11-385J1.3, CUX1, GPC6, CST3, C9orf152, PTPDC1, SCGB1D2, FZD1, SLC35A4, CILK1, KIF19, RP11-26J3.4, HECTD2, PRAC2, IGHV1-3, BEX5, RSBN1L, UBE2L5, NDUFB11, ZNF232, ATP5MF, CXCL14, ZNF507, CHRM3,
KATNIP, TIMMDC1, OST4, NOL7, BFAR, LHX1, MED22, DDX12P, DLX5, MORN2, SPINK1, H2AJ, DNAJC15, NXF2, C19orf53, DEPTOR, ZNF606, NXF2B, RHBDL2, CALML3, PIN4, RAB2A, RNF14, EIF2B1, ASB2,
CD200, RP11-262H14.5, ST6GALNAC4, H4C13, CAPN13, MTRR, RP11-140C18.2, PIGO, HAUS7, AC241585.1, ALK, PKN2, STX5, TMSB4XP4, RABGAP1, PIN1, ETFRF1, CSRNP3, AC121251.1, TCF12, IGHV3-43, RP11-977G19.10, TUBGCP2, REXO4, ZFPL1,
SCGN, IGHV4-31, EMC4, CRYBA2, DSG1, ZNF71, AC104532.2, H2BC7, CASZ1, OBP2B, SDC2, DTHD1, BRK1, CRACR2A, POU2F1, RP1-169K13.3, LMX1A, NAA16, IGLV4-69, SNURF, FOXA2, NDUFA7, NKD1, PSMD8, WBP1,
TCEAL3, PRR15L, AUP1, ZNF649, CARTPT, ISCA1, C2orf76, ZNF346, LONRF3, MRPL34, TRAV2, ZNF414, SOX14, PJA2, ABHD8, KXD1, B3GNT6, CMC1, NDUFC2-KCTD14, SUPT7L, NMNAT3, GOLGA2, CA8, MARCHF3, NXPH3,
TTLL4, YIPF2, DHX35, COG1, PDSS2, CPE, FOLR2, COMMD7, TENT5D, FXYD1, TRBV15, FAXDC2, MITF, CCL28, DDX20, SGSM3, SUB1, SCG2, IGLV1-40, LY6L, UFM1, FARS2, RP11-627D16.2, POLR2I, BRD8,
PCTP, CHMP6, IQSEC2, MIF4GD, ABCC11, FPGT, ITM2C, NDUFB10, YIPF5, SLC22A17, ATAT1, NDUFA3, EAF2, ZNF775, F8A3, NDUFA12P1, CTD-2583A14.10, SSR3, RBX1, ATOH1, CCDC159, ZNF45, C20orf96, SPANXC, NFU1,
NRXN1, NDUFB4, DACH1, SMAP1, PLPP6, TRAV26-1, SPECC1L, ADGRF3, PIP4K2C, PIAS1, DAD1, UBE2E2, SURF6, STAM2, KRT6A, PPP1R7, TCHP, BIN3, ARB2A, BOLA3, C14orf119, FLYWCH2, CHAC2, GLDN, PFN1,
DCAF6, PNMA8B, PDCL3, ZNF767P, CORT, SLAIN1, ZFP64, CYTH1, ZSCAN18, PLPBP, IGLV3-19, LHFPL1, RNF146, H2BC4, CSHL1, ADGRG1, IGHV4-34, CDX2, CAAP1, H2BC14, OGDH, ZNF687, AL022578.1, PODN, AC023347.2,
MRPL43, ANG, COA4, DUS4L, CPSF4, PEX16, SP9, ATP5PF, ECD, PRPF18, SGMS1, ZNF282, PLEKHB1, DHH, LGALS3, TMED5, YAE1, RNPC3, SLC60A1, MTLN, PPM1L, SUPT3H, GOLGA7, OXNAD1, RNF5
